# ETV3 (ETS variant transcription factor 3)

Organism: Homo sapiens
Source: TFLink, small- and large-scale evidence

Targets (3):
NFKB1, MMP1, RELA
